Relations of Homo sapiens IRAK4 in MSigDB transcription factor motif sets, through Pathway Commons

IRAK4 has its expression controlled by ETS1; ETS2; ETV4; SP1; SPI1.